# Focal Dystonia

Organism: Homo sapiens
Source: DisGeNET, all sources
Class: Disease or Syndrome

Score 0.3 or more (7):
TOR1A, THAP1, GLRA1, GNAL, ALDH5A1, PRKRA, KMT2B

Score 0.1 to 0.3 (6):
MAPT, PRKCG, ALDH18A1, TH, PLA2G6, ARX

Score below 0.1, mostly text-mined (8):
- DRD5 (dopamine receptor D5)
- GCH1 (GTP cyclohydrolase 1)
- DYT13 (dystonia 13, torsion)
- BDNF (brain derived neurotrophic factor)
- TIMM8A (translocase of inner mitochondrial membrane 8A)
- DYT7 (dystonia 7, torsion (autosomal dominant))
- ATXN3 (ataxin 3)
- ARSG (arylsulfatase G)

UMLS: C0743332
